# ABCC9

Organism: Homo sapiens
Source: miEAA, miRTarBase mature

microRNAs (10):
hsa-miR-4668-5p, hsa-miR-142-3p, hsa-miR-3148, hsa-miR-3978, hsa-miR-514a-3p, hsa-miR-514b-3p, hsa-miR-890, hsa-miR-6124, hsa-miR-3133, hsa-miR-4511
